Gene list: TRBC1
Species: Homo sapiens
Database: Harmonizome dataset Pathway Commons Protein-Protein Interactions
Description: T cell receptor beta constant 1.  (NCBI Entrez Gene Database, 28639)
Link: http://www.ncbi.nlm.nih.gov/gene/28639
Set type: interacting protein
Association: protein-protein associations from low-throughput or high-throughput protein-protein interaction data
Measurement: association by data aggregation

Genes (70):
CHAF1B, RHOC, HSPH1, DHCR24, DNAJB11, PTPN11, LDLR, PLCG1, ATP2A2, CAPN1, CD3E, PAG1, GRAP2, PDCD1LG2, NGLY1, PHB1, LCK, CD247, OS9, RNF5, TRBV12-3, LAT, PRKCQ, CTSD, PTPN6,
KIR3DL2, ATP2A3, ITGAL, ERLEC1, ZAP70, ERGIC3, SDF2, CLGN, SEC61A1, PRKCSH, PDIA3, PGRMC1, RAB5IF, MESD, ERGIC2, CD3D, GANAB, SSR4, PTPRC, LMAN2, TMEM38B, SDF2L1, RPN1, SEL1L, LMAN1,
HM13, SEH1L, CALR, UGGT1, LCP2, TRAC, AP1M1, ATL3, CD3G, CLN6, CHI3L2, CKAP4, SUN1, ITGB2, ACBD3, CD274, ITM2B, PDCD1, CSK, KIR3DL1
